microRNA set: GO0009897 external side of plasma membrane
Species: Homo sapiens
Database: miEAA, miRWalk GO mature

microRNAs (130):
hsa-miR-196a-5p hsa-miR-615-3p hsa-miR-106a-5p hsa-miR-302b-3p hsa-miR-30c-5p hsa-miR-340-5p hsa-miR-193b-3p hsa-miR-23a-3p hsa-miR-21-5p hsa-miR-106b-5p hsa-miR-29c-3p hsa-miR-199a-3p hsa-miR-769-5p hsa-miR-1226-3p hsa-miR-421 hsa-miR-92b-3p hsa-miR-320a-3p hsa-miR-766-3p hsa-miR-196b-5p hsa-mir-31 hsa-mir-186 hsa-miR-105-5p hsa-miR-30a-5p hsa-miR-149-5p hsa-miR-373-3p
hsa-miR-1260b hsa-miR-590-5p hsa-miR-126-5p hsa-miR-1301-3p hsa-let-7d-5p hsa-miR-486-5p hsa-let-7i hsa-miR-130b-3p hsa-miR-122-5p hsa-miR-34a-5p hsa-miR-335-5p hsa-miR-17-3p hsa-miR-484 hsa-miR-98-5p hsa-miR-223-3p hsa-miR-1227-3p hsa-miR-19b-1-5p hsa-miR-372-3p hsa-miR-101-3p hsa-miR-19b-3p hsa-miR-326 hsa-miR-15b-5p hsa-miR-146b-5p hsa-miR-424-5p hsa-miR-328-3p
hsa-miR-19a-3p hsa-mir-328 hsa-let-7f-5p hsa-miR-27b-3p hsa-miR-423-3p hsa-miR-330-3p hsa-miR-20a-5p hsa-miR-24-3p hsa-miR-92a-3p hsa-let-7g-5p hsa-miR-29a-3p hsa-miR-330-5p hsa-miR-155-5p hsa-miR-17-5p hsa-miR-25-3p hsa-miR-409-3p hsa-miR-375-3p hsa-miR-125a-5p hsa-miR-200b-3p hsa-miR-204-5p hsa-miR-142-3p hsa-miR-128-3p hsa-miR-32-5p hsa-miR-126-3p hsa-miR-30a-3p
hsa-miR-181c-5p hsa-miR-186-5p hsa-miR-148b-3p hsa-miR-93-5p hsa-miR-520c-3p hsa-miR-744-5p hsa-miR-20b-5p hsa-miR-144-3p hsa-miR-26a-5p hsa-miR-210-3p hsa-miR-423-5p hsa-let-7b-5p hsa-miR-1229-3p hsa-let-7i-5p hsa-miR-18a-5p hsa-miR-708-5p hsa-miR-16-5p hsa-miR-215-5p hsa-miR-1-3p hsa-miR-9-5p hsa-miR-92a-1-5p hsa-miR-130a-3p hsa-miR-26b-3p hsa-miR-513a-5p hsa-miR-31-5p
hsa-miR-877-3p hsa-miR-216a-5p hsa-miR-29b-3p hsa-mir-520c hsa-miR-608 hsa-miR-26b-5p hsa-miR-124-3p hsa-miR-203a-3p hsa-miR-103a-3p hsa-miR-222-3p hsa-miR-183-5p hsa-miR-150-5p hsa-miR-146a-5p hsa-miR-200a-3p hsa-miR-590-3p hsa-miR-30e-5p hsa-miR-378a-3p hsa-miR-132-3p hsa-miR-28-5p hsa-miR-504-5p hsa-miR-1256 hsa-let-7a-5p hsa-miR-192-5p hsa-miR-9-3p hsa-let-7e-5p
hsa-miR-181a-5p hsa-miR-10b-5p hsa-miR-15a-5p hsa-miR-224-5p hsa-miR-221-3p
